olefinic compound metabolic process
Macaca mulatta, Gene Ontology annotations

The chemical reactions and pathways involving an olefinic compound, any compound which contains a carbon-carbon double bond (aka C=C).

Identifier: GO:0120254
Synonyms: alkene substituted compound metabolic process; alkene substituted compound metabolism
Parent terms: is a metabolic process
Child terms with annotated genes: arachidonate metabolic process (49); aldosterone metabolic process (4); cortisol metabolic process (7); progesterone metabolic process (8); retinol metabolic process (40); retinal metabolic process (16); linoleic acid metabolic process (10); olefinic compound biosynthetic process (9); olefinic compound catabolic process (1)
Aspect: biological process
Evidence codes: IEA electronic annotation

Genes annotated directly: involved in, IEA (6):
CYP17A1, CYP1A1, CYP1A2, CYP1B1, CYP1D1, CYP21A2

Further genes annotated to more specific terms (106):
- A0A5F7ZH34
- A0A5F7ZNA4
- ABCA4 (ATP binding cassette subfamily A member 4)
- ADH1A2 (alcohol dehydrogenase 1A2 (class I), alpha polypeptide)
- ADH1B (alcohol dehydrogenase 1B (class I), beta polypeptide)
- ADH4 (alcohol dehydrogenase 4 (class II), pi polypeptide)
- ADH6 (alcohol dehydrogenase 6 (class V))
- AKR1C1 (aldo-keto reductase family 1, member C1 (dihydrodiol dehydrogenase 1; 20-alpha (3-alpha)-hydroxysteroid dehydrogenase))
- AKR1C2 (aldo-keto reductase family 1, member C2)
- ALDH1A3 (aldehyde dehydrogenase 1 family member A3)
- ALOX12 (arachidonate 12-lipoxygenase, 12S type)
- ALOX12B (arachidonate 12-lipoxygenase, 12R type)
- ALOX15 (arachidonate 15-lipoxygenase)
- ALOX5 (arachidonate 5-lipoxygenase)
- ALOXE3 (arachidonate lipoxygenase 3)
- AWAT2 (acyl-CoA wax alcohol acyltransferase 2)
- BCO1 (beta-carotene oxygenase 1)
- BCO2 (beta-carotene oxygenase 2)
- CACNA1H (calcium voltage-gated channel subunit alpha1 H)
- CEL (carboxyl ester lipase)
- CES2 (carboxylesterase 2)
- CTHRC1 (collagen triple helix repeat containing 1)
- CYP11A1 (cytochrome P450 family 11 subfamily A member 1)
- CYP11B1 (cytochrome P450 family 11 subfamily B member 1)
- CYP11B2 (cytochrome P450 family 11 subfamily B member 2)
- CYP2A23 (cytochrome P450, family 2, subfamily A, polypeptide 23)
- CYP2A24 (cytochrome P450, family 2, subfamily A, polypeptide 24)
- CYP2A29 (cytochrome P450 family 2 subfamily A member 29)
- CYP2B6 (cytochrome P450 family 2 subfamily B member 6)
- CYP2C18 (cytochrome P450 family 2 subfamily C member 18)
- CYP2C19 (cytochrome P450 family 2 subfamily C member 19)
- CYP2C76 (cytochrome P450 family 2 subfamily C member 76)
- CYP2C8 (cytochrome P450 family 2 subfamily C member 8)
- CYP2D6 (cytochrome P450 family 2 subfamily D member 6)
- CYP2E1 (cytochrome P450 family 2 subfamily E member 1)
- CYP2G2 (cytochrome P450 family 2 subfamily G member 2)
- CYP2J2 (cytochrome P450 family 2 subfamily J member 2)
- CYP2S1 (cytochrome P450 family 2 subfamily S member 1)
- CYP2U1 (cytochrome P450 family 2 subfamily U member 1)
- CYP46A1 (cytochrome P450 family 46 subfamily A member 1)
- CYP4A11 (cytochrome P450 family 4 subfamily A member 11)
- CYP4A45 (cytochrome P450 family 4 subfamily A member 45)
- CYP4F11 (cytochrome P450 family 4 subfamily F member 11)
- CYP4F8 (cytochrome P450 family 4 subfamily F member 8)
- DAGLA (diacylglycerol lipase alpha)
- DAGLB (diacylglycerol lipase beta)
- DGAT1 (diacylglycerol O-acyltransferase 1)
- DGAT2 (diacylglycerol O-acyltransferase 2)
- DHRS3 (dehydrogenase/reductase 3)
- DHRS4 (dehydrogenase/reductase 4)
- DHRS4L1 (dehydrogenase/reductase (SDR family) member 4 like 1)
- DHRS7 (dehydrogenase/reductase 7)
- DHRS9 (dehydrogenase/reductase 9)
- EDNRB (endothelin receptor type B)
- EPHX1 (epoxide hydrolase 1)
- EPHX2 (epoxide hydrolase 2)
- F6Z1B3
- GPX1 (glutathione peroxidase 1)
- GPX4 (glutathione peroxidase 4)
- GSTM4 (glutathione S-transferase mu 4)
- GSTP1 (glutathione S-transferase pi 1)
- HSD11B2 (hydroxysteroid 11-beta dehydrogenase 2)
- HSD17B6 (hydroxysteroid 17-beta dehydrogenase 6)
- HSD3B1 (hydroxy-delta-5-steroid dehydrogenase, 3 beta- and steroid delta-isomerase 1)
- LIPE (lipase E, hormone sensitive type)
- LOC100424103
- LOC106996453 (aldo-keto reductase family 1 member B10)
- LOC114675607
- LOC678688 (cytochrome P450 family 2 subfamily E member 1)
- LOC678691 (cytochrome P450 family 2 subfamily D member 6)
- LOC699486 (liver carboxylesterase 1)
- LOC711440 (aldo-keto reductase family 1 member C3)
- LOC713150 (aldo-keto reductase family 1 member B10)
- LOC713683 (polyunsaturated fatty acid (12S)/(13S)-lipoxygenase, epidermal-type-like)
- LOC713738 (retinol dehydrogenase 16)
- LOC719317 (cytochrome P450 4F2)
- LOC722798
- LRAT (lecithin retinol acyltransferase)
- MGLL (monoglyceride lipase)
- PLA2G4A (phospholipase A2 group IVA)
- PLB1 (phospholipase B1)
- PNLIP (pancreatic lipase)
- PNPLA2 (patatin like phospholipase domain containing 2)
- PNPLA4 (patatin like phospholipase domain containing 4)
- PNPLA8 (patatin like phospholipase domain containing 8)
- PRXL2B (peroxiredoxin like 2B)
- PTGDS (prostaglandin D2 synthase)
- PTGES (prostaglandin E synthase)
- PTGES2 (prostaglandin E synthase 2)
- PTGES3 (prostaglandin E synthase 3)
- PTGIS (prostaglandin I2 synthase)
- PTGS1 (prostaglandin-endoperoxide synthase 1)
- PTGS2 (prostaglandin-endoperoxide synthase 2)
- RBP4 (retinol binding protein 4)
- RDH10 (retinol dehydrogenase 10)
- RDH11 (retinol dehydrogenase 11)
- RDH12 (retinol dehydrogenase 12)
- RDH13 (retinol dehydrogenase 13)
- RDH14 (retinol dehydrogenase 14)
- RDH16 (retinol dehydrogenase 16)
- RDH8 (retinol dehydrogenase 8)
- RETSAT (retinol saturase)
- RPE65 (retinoid isomerohydrolase RPE65)
- SDR16C5 (short chain dehydrogenase/reductase family 16C member 5)
- SDR9C7 (short chain dehydrogenase/reductase family 9C member 7)
- SRD5A2 (steroid 5 alpha-reductase 2)
